# intestinal absorption

Organism: Rattus norvegicus
Source: Gene Ontology annotations
Aspect: biological process
Evidence codes: IBA biological aspect of ancestor; IDA direct assay; IEA electronic annotation; IMP mutant phenotype; ISO sequence orthology; ISS sequence or structural similarity; TAS traceable author statement

A process in which nutrients are taken up from the contents of the intestine.

Genes annotated directly (11):
- Abcb1a (ATP binding cassette subfamily B member 1A): involved in, IMP PMID:24839994
- Cd36 (CD36 molecule): involved in, ISS; ISO
- Cd36l1 (CD36 molecule like 1): involved in, ISS; ISO
- F11r (F11 receptor): involved in, IBA; ISO
- Fabp1 (fatty acid binding protein 1): involved in, IDA PMID:10666570
- Fabp2 (fatty acid binding protein 2): involved in, IDA PMID:10666570
- Kcnq1 (potassium voltage-gated channel subfamily Q member 1): involved in, IMP PMID:16314573
- Lep (leptin): involved in, ISS; IEA; ISO
- LOC134486712 (platelet glycoprotein 4-like): involved in, ISS; ISO
- Slc5a1 (solute carrier family 5 member 1): acts upstream of or within, ISO | involved in, TAS PMID:16204409
- Slco1a5 (solute carrier organic anion transporter family, member 1A5): involved in, IMP PMID:16946558

Genes annotated directly: involved in, ISO (5):
Slc26a6, Slc35g1, Slc52a3, Tjp2, Tmem237

Genes annotated directly: acts upstream of or within, ISO (6):
Ireb2, Gcnt3, Vdr, Mogat2, Aco1, Scarb1

Further genes annotated to more specific terms (12):
- Cel (carboxyl ester lipase)
- Ezr (ezrin)
- Folh1 (folate hydrolase 1)
- Heph (hephaestin)
- Ldlr (low density lipoprotein receptor)
- Lima1 (LIM domain and actin binding 1)
- Npc1 (NPC intracellular cholesterol transporter 1)
- Npc1l1 (NPC1 like intracellular cholesterol transporter 1)
- Pls1 (plastin 1)
- Pnlip (pancreatic lipase)
- Ugcg (UDP-glucose ceramide glucosyltransferase)
- Vil1 (villin 1)

Identifier: GO:0050892
Parent terms: is a digestive system process
Child terms with annotated genes: intestinal folate absorption (1); intestinal lipid absorption (11); intestinal hexose absorption (4); intestinal iron absorption (1)
